# cytoplasm (part 1 of 4)

Organism: Arabidopsis thaliana
Source: Gene Ontology annotations
Aspect: cellular component
Further genes annotated only to more specific terms: 9946
Evidence codes: EXP inferred from experiment; HDA high-throughput direct assay; IBA biological aspect of ancestor; IDA direct assay; IEA electronic annotation; IPI physical interaction; ISM sequence model; ISS sequence or structural similarity; NAS non-traceable author statement; TAS traceable author statement

The contents of a cell excluding the plasma membrane and nucleus, but including other subcellular structures.

Genes annotated directly (1213):
- AT4G14330 (P-loop containing nucleoside triphosphate hydrolases superfamily protein): is active in, IBA | located in, IDA PMID:11701879; IEA
- P5CS1: located in, IDA PMID:17971042; IEA; ISM
- AT1G07400: located in, IDA PMID:21443605; IEA; ISM
- OXP1: located in, NAS PMID:18768907; IEA; ISM
- EULS3: located in, IDA PMID:21945438; IEA
- RSZ22: located in, EXP PMID:17114353; EXP PMID:20237019; IEA
- UXS5: is active in, IBA | located in, IDA PMID:27179920; IEA
- UCNL: is active in, IBA | located in, EXP PMID:22927420; IEA
- AT2G32415: located in, IDA PMID:18285452
- MAP2B: is active in, IBA | located in, IDA PMID:11060042; IEA; ISM
- PUM14: is active in, IBA | located in, IDA PMID:20214804; IEA; ISM
- RRP4: located in, IDA PMID:26828932; ISS; IEA
- SPC98: located in, IDA PMID:20935636; IEA
- AT3G60260: located in, IDA PMID:34591014; ISM
- GRP2: located in, IDA PMID:17123099; IDA PMID:17963727; IEA
- AMSH3 (associated molecule with the SH3 domain of STAM 3): located in, IDA PMID:26324913; IEA
- AT5G61390: located in, EXP PMID:25081480; IEA
- AT1G04330: is active in, IBA | located in, IDA PMID:28755319
- AT5G32470: located in, EXP PMID:27677881; IEA
- SOFL2: located in, IDA PMID:29467189; IEA
- AT4G28830: located in, IDA PMID:39188077; ISM
- AT3G53990: located in, IDA PMID:29186920; ISM
- HSC70-1: is active in, IBA | located in, IDA PMID:18065690; ISM
- GSTU1 (glutathione S-transferase TAU 1): is active in, IBA | located in, NAS PMID:12090627; ISM
- EXT-like: located in, IDA PMID:25010425; IEA
- SAD2: located in, IDA PMID:16889648; IEA
- PIMT1: is active in, IBA | located in, IDA PMID:15347786; IEA; ISM
- PCK1: is active in, IBA | located in, IDA PMID:19807880; IEA; ISM
- XK-2: located in, EXP PMID:16920870; IEA
- AT2G38690: located in, IDA PMID:40087543
- AN: located in, EXP PMID:11889033; EXP PMID:11889034; EXP PMID:32004461; IEA
- EXO70H1: located in, EXP PMID:19895414; IEA
- PRMT4B: located in, IDA PMID:18660432; IEA
- AT1G72390: located in, IDA PMID:24127609; IEA
- AT2G44770: located in, IDA PMID:34591014
- AT2G28060: located in, IDA PMID:30003611; IEA
- CYCH;1: located in, IDA PMID:16856985; IEA
- APP1 (aminopeptidase P1): located in, IDA PMID:11891249; IEA
- AT1G79570: is active in, IBA | located in, IDA PMID:38128538; IEA; ISM
- WDL1: located in, ISS PMID:12586874
- AT5G40690: located in, IDA PMID:21443605
- BOB1: is active in, IBA | located in, IDA PMID:19571304; IEA; ISM
- ULT1: located in, EXP PMID:15673576; IEA
- ACT2: located in, IDA PMID:11809837; ISM
- NBR1 (ubiquitin-associated (UBA)/TS-N domain-containing protein / octicosapeptide/Phox/Bemp1 (PB1) domain-containing protein): located in, HDA PMID:15610358; EXP PMID:21606687; IEA
- AT3G13672: is active in, IBA | located in, IDA PMID:24350984; IEA
- PCNA1: located in, HDA PMID:15610358
- LSM3A: located in, EXP PMID:23221597; IEA
- Hsp70-2: is active in, IBA | located in, EXP PMID:21418353; IEA
- ARR15: located in, IDA PMID:18642946
- bHLH11: located in, HDA PMID:15610358; IDA PMID:34894263
- AT2G28625: located in, IDA PMID:28369480; IEA
- GSTU22: is active in, IBA | located in, NAS PMID:12090627; ISM
- NTRB: located in, EXP PMID:11717467; EXP PMID:15642341; IEA
- GSTF3: is active in, IBA | located in, NAS PMID:12090627
- KIN2: located in, HDA PMID:15610358; TAS PMID:8685269
- EMB2795: located in, IDA PMID:15883832; IEA
- RIC10: located in, IDA PMID:11752391; IEA
- UBP15: located in, IDA PMID:18485060; IEA
- AT1G53903: located in, IDA PMID:29945970; IEA
- RAPTOR1: is active in, IBA | located in, IDA PMID:27545962; IEA
- AT5G43920: located in, IDA PMID:22676313; IEA; ISM
- AT1G01335: located in, IDA PMID:24479837; IEA
- DFL1: is active in, IBA | located in, ISS PMID:11169197
- GSTU16: is active in, IBA | located in, NAS PMID:12090627; ISM
- AT1G20110: located in, EXP PMID:24843126; EXP PMID:25438943; EXP PMID:25699591; EXP PMID:30962512; 1 more
- SNRK2-8: located in, IDA PMID:20375108; IEA
- HPY2: located in, EXP PMID:19682286; IEA
- U2B'': located in, IDA PMID:15133128; EXP PMID:9819359; IEA
- PUM18: is active in, IBA | located in, IDA PMID:20214804; IEA; ISM
- AT4G02110: located in, IDA PMID:36727295; ISM
- RDH2: located in, IDA PMID:10951223; IEA
- DEL3: located in, IDA PMID:11867638; IEA
- AT1G79130: located in, IDA PMID:23759547; IEA
- CK1: is active in, IBA | located in, ISM; ISS; IEA
- NAR1: located in, EXP PMID:23639116; IEA
- AT5G45210: located in, IDA PMID:42092167; ISM
- SUMO1: located in, IDA PMID:12482876; IDA PMID:17644626; ISS; IEA; 1 more
- ZEU1: is active in, IBA | located in, IDA PMID:18036198; IEA
- CPK33: is active in, IBA | located in, EXP PMID:25661797; IEA
- COBL10: located in, IDA PMID:24963069; IDA PMID:27872247; IEA
- XTH24: located in, HDA PMID:15610358
- FBX2: located in, IDA PMID:23166809
- CBL7: located in, IDA PMID:30962395; IEA
- ARPC1A: located in, HDA PMID:15469496; ISM
- SHM4: is active in, IBA | located in, IDA PMID:35947902; IEA; ISM
- ELO3: is active in, IBA | located in, EXP PMID:22404109; IEA
- AT1G64460: located in, IDA PMID:32788299
- AT4G37520: located in, HDA PMID:15610358
- LOS2: located in, IDA PMID:12032082; IDA PMID:34791448; ISM
- RPL24A: colocalizes with, IDA PMID:30186745 | located in, ISM
- AT2G39260 (regulator of nonsense transcripts UPF2): is active in, IBA | located in, IDA PMID:19602621; IEA; ISM
- PUR ALPHA-1 (purin-rich alpha 1): located in, HDA PMID:15610358
- AT1G05340: located in, IDA PMID:21443605
- CPL2: located in, IDA PMID:15388846; IEA
- SK4: is active in, IBA | located in, HDA PMID:15610358; ISM
- MAP1A: located in, IDA PMID:11060042; IEA
- AT3G10030: located in, HDA PMID:15610358; IEA; ISM
- FVE: located in, HDA PMID:15610358
- AT2G33510 (ATP-dependent RNA helicase): located in, IDA PMID:39838097
- EIF3B-2: located in, IDA PMID:11029466; IEA; ISM
- AT5G48650: colocalizes with, IDA PMID:30456348 | located in, IEA; ISM
- AT1G48405: located in, EXP PMID:22840520; IEA
- KIN10: located in, IDA PMID:19211700; IDA PMID:21235649; IDA PMID:23229550; EXP PMID:24600465; 5 more
- AT5G12150 (Rho GTPase activation protein (RhoGAP) with PH domain-containing protein): located in, IDA PMID:27501519; IEA; ISM
- STM: colocalizes with, IPI with AT1G51570 PMID:29742441 | located in, IDA PMID:17965274; IEA
- CRY1: is active in, IBA | located in, IDA PMID:18003924; IEA
- emb2734: located in, IDA PMID:32086364; IEA
- AT5G28040: located in, IDA PMID:29264953
- U2A': located in, IDA PMID:15133128
- AT5G51340: located in, IDA PMID:28137757; IEA
- AT2G25350: located in, IDA PMID:27288222
- RNR1: located in, EXP PMID:22239102; IEA; ISM
- AT4G33150: is active in, IBA | located in, IDA PMID:11080311; IEA
- GSTF11: is active in, IBA | located in, NAS PMID:12090627
- AT5G06970: located in, IDA PMID:23896897; IEA
- AT1G56060: located in, IDA PMID:29272523; IEA
- AT5G46020: located in, IDA PMID:28004865
- AGL24: located in, IDA PMID:12881501; IEA
- SNC1: located in, IDA PMID:21079790; IEA; ISM
- PAS2: located in, EXP PMID:16698944; IEA
- AT5G62360: colocalizes with, IDA PMID:29407551
- PFA-DSP3: is active in, IBA | located in, IDA PMID:21443605; ISM
- CPK32: is active in, IBA | located in, IDA PMID:19686372
- PHS1: located in, IDA PMID:19918061; IDA PMID:19392697; IEA; ISM | is active in, IBA
- HCT: located in, IDA PMID:23175744; ISM
- AT4G16490 (ARM repeat superfamily protein): is active in, IBA | located in, IDA PMID:36053485
- SCL8: located in, HDA PMID:15610358
- HGL1 (heteroglycan glucosidase 1): located in, IDA PMID:36053485
- AT5G19390: located in, IDA PMID:27501519; IEA
- AT4G27050 (F-box/RNI-like superfamily protein): located in, IDA PMID:23166809
- EMB2816: located in, EXP PMID:23221597; IEA
- GSTZ2: located in, NAS PMID:12090627; IEA; ISM
- AT3G53950: located in, IDA PMID:34042158
- AT1G72840: located in, IDA PMID:33924478; ISM
- DRT111: located in, HDA PMID:15610358
- AT5G28050: located in, IDA PMID:24130159; IDA PMID:25315605; IEA; ISM
- LOX2: located in, IDA PMID:11117257; IEA; ISM
- XI-I: is active in, IBA | located in, EXP PMID:17288617; EXP PMID:17500056; IEA
- PIP5K3: located in, IDA PMID:18281506; ISM
- GSTU18: is active in, IBA | located in, NAS PMID:12090627; ISM
- RBK1: located in, IDA PMID:18088316; IEA
- XPL1: located in, IEA; ISM; ISS PMID:11115895
- DL1: is active in, IBA | located in, EXP PMID:12671086; IDA PMID:18612642; IEA; ISM
- AT5G48570: located in, EXP PMID:19876748; IEA
- E2F1: located in, IDA PMID:16514015; IEA
- SK18: is active in, IBA | located in, IDA PMID:34048950
- AT4G32160: located in, IDA PMID:27288222
- LDL1: located in, IDA PMID:21690391; IEA
- QQT1 (P-loop containing nucleoside triphosphate hydrolases superfamily protein): is active in, IBA | located in, EXP PMID:17419841; IEA
- BTR1L (binding to TOMV RNA 1L (long form)): is active in, IBA | located in, EXP PMID:18762309; IEA; ISM
- PK1: is active in, IBA | located in, IDA PMID:16377759; IDA PMID:20683442; IEA
- BSL2: located in, EXP PMID:23911552; IDA PMID:24924143; IEA
- KELP: located in, IPI with KIWI PMID:35498668
- AT5G35910: located in, IDA PMID:18285452; IEA
- AT4G00810: colocalizes with, IDA PMID:30186745
- AT1G47730: located in, IDA PMID:23166809
- AT5G25510: located in, IDA PMID:26517938; IEA
- HAI2: located in, EXP PMID:22404835; IEA
- AT1G15130: located in, IDA PMID:26324913; IDA PMID:26342016; IEA
- AGO9: is active in, IBA | located in, IDA PMID:20208518; IDA PMID:25829442; ISM
- RHD3: located in, HDA PMID:15610358
- EHD1: is active in, IBA | located in, IDA PMID:18547399; IEA
- AIP3: is active in, IBA | located in, IDA PMID:28412546; ISS; IEA
- ROP1 (RHO-related protein from plants 1): located in, HDA PMID:15469496; IEA
- GRF5: is active in, IBA | located in, EXP PMID:21558460; IEA; ISM
- PTB3: located in, IDA PMID:20735772
- RPN1A: located in, IDA PMID:22577987; IEA
- CAM3: is active in, IBA | located in, IDA PMID:19686372; ISM
- AT3G54360: located in, EXP PMID:24285797; EXP PMID:25700484; IEA
- GSTF4: is active in, IBA | located in, NAS PMID:12090627
- AT4G03290: located in, IDA PMID:19686372; IEA
- BES1: located in, EXP PMID:12007405; IEA; ISM
- TTG1: located in, IDA PMID:18547143; IEA; ISM
- CAM1: is active in, IBA | located in, EXP PMID:27014878; IEA; ISM
- PC1: located in, IDA PMID:10398714; IDA PMID:19686372; IEA
- GSTF9 (glutathione S-transferase PHI 9): is active in, IBA | located in, NAS PMID:12090627; ISM
- MES5 (methyl esterase 5): located in, IDA PMID:35474139
- ckl3 (casein kinase I-like 3): is active in, IBA | located in, IDA PMID:16126836; IDA PMID:23897926; IEA
- NTRA: located in, EXP PMID:15642341; IEA
- PYL1: is active in, IBA | located in, IDA PMID:35388459; ISS; IEA
- CDT1: located in, IDA PMID:29272523
- AT5G58740: located in, IDA PMID:32595686; ISM
- AT3G05540 (Methionine sulfoxide reductase (MSS4-like) family protein): located in, EXP PMID:25566280; IEA; ISM
- LSU2: located in, IDA PMID:36769138
- XBAT35: located in, IDA PMID:22628544; ISM
- AT5G45630: is active in, IBA | located in, IDA PMID:20238146; IEA
- AT3G24760: located in, IDA PMID:23166809
- AT1G12470: located in, IDA PMID:29463724; IEA
- AT2G25690: located in, IDA PMID:29945970; IEA
- ECT3 (evolutionarily conserved C-terminal region 3): is active in, IBA | located in, EXP PMID:29643069; IEA
- AT1G60460: located in, IDA PMID:28855712; IEA
- AHP2: is active in, IBA | located in, NAS PMID:11158442; IDA PMID:17122069; IDA PMID:18642946
- AT3G45880: is active in, IBA | located in, IDA PMID:25267112; IEA; ISM
- AT4G01390: located in, IDA PMID:21443605
- CA2 (carbonic anhydrase 2): located in, IDA PMID:7520589; ISM
- AGO7: is active in, IBA | located in, IDA PMID:22327216
- ET2: located in, IDA PMID:17991462; IEA
- AT5G41190: located in, IDA PMID:23382868; IEA
- GSTT2: located in, NAS PMID:12090627; ISM
- AT2G32210: located in, IDA PMID:29272523; IEA
- ACD11: located in, EXP PMID:18845362; IEA; ISM
- PP2CG1: located in, IDA PMID:22627139; IEA
- DRT102: located in, HDA PMID:15610358
- AT5G22920: located in, EXP PMID:26508764; IEA
- AT2G03640: located in, IDA PMID:38136569; IEA; ISM
- GSTU2: is active in, IBA | located in, NAS PMID:12090627; ISM
- AT2G31370: located in, IDA PMID:25093810
- AT2G21045: is active in, IBA | located in, IDA PMID:25099865; ISM
- GSTZ1: located in, NAS PMID:12090627; IEA; ISM
- AHBP-1B: located in, IDA PMID:15821979
- ASF1B: located in, IDA PMID:21251110
- ACO1: located in, ISM; IEA
- AT2G02720 (Pectate lyase family protein): located in, IDA PMID:37658849
- EDS1: located in, IDA PMID:16040633; IDA PMID:22072959; EXP PMID:22158818; EXP PMID:22158819; 3 more
- CKI1: is active in, IBA | located in, IDA PMID:16126836; IEA; ISM
- SGS3: located in, IDA PMID:22689894; ISM
- AT3G54930: located in, IDA PMID:26517938; IEA; ISM
- ARA7: located in, IDA PMID:29463724; IEA
- CIPK18: is active in, IDA PMID:38980916
- AGL79: located in, IDA PMID:37148653
- AT3G55720: located in, IDA PMID:41876266
- CEN2: located in, IDA PMID:28603528; IDA PMID:16786311; IEA
- PLP3a: is active in, IBA | located in, IDA PMID:18390592; IEA; ISM
- AGP2: located in, HDA PMID:15610358
- CKS2: located in, IDA PMID:20018602; IEA
- TMN7: located in, IDA PMID:20681974; IEA
- HMGB4: located in, IDA PMID:20940346
- SCAR2: located in, IDA PMID:17267444; IEA; ISM
- AT1G72900: located in, IDA PMID:39636666; ISM
- AT3G15680: located in, IDA PMID:41519890
- PP5.2 (protein phosphatase 5.2): located in, IDA PMID:12972652; IDA PMID:15707897; IEA
- PAD4: located in, IDA PMID:16040633; IEA
- AT3G03773: located in, IDA PMID:21735091; IEA
- AT1G74940: located in, EXP PMID:24600465; IEA
- AT2G04845: located in, EXP PMID:32633465; IEA
- CDKB1;1: is active in, IBA | located in, IDA PMID:20018602
- AT1G30790: located in, IDA PMID:23166809
- Haspin: is active in, IBA | located in, IDA PMID:21527018; IEA
- AT1G73460: located in, HDA PMID:15469496; ISM
- EIF4A-III: located in, EXP PMID:26887918; IEA
- AT5G59845: located in, IDA PMID:28554477
- UNE14: located in, IDA PMID:19686372
- AIRP1: located in, IDA PMID:20884812; ISM
- AT5G03435: located in, EXP PMID:29259105; IEA
- DAD1: located in, TAS PMID:11595796
- AT3G04660: located in, IDA PMID:23166809
- AT1G79160: located in, IDA PMID:39838097
- AT5G04080: located in, IDA PMID:29272523; IEA
- RAD50: located in, IDA PMID:19918061
- UCN (Protein kinase superfamily protein): is active in, IBA | located in, IDA PMID:22927420; IEA
- P40: located in, HDA PMID:15610358; IDA PMID:8051176; IEA
- COP1: located in, EXP PMID:10072396; EXP PMID:10480941; IEA
- AT5G06270: located in, IDA PMID:39838097
- AT1G76630: located in, IDA PMID:22511887; IDA PMID:27208312; IEA; ISM
- DL1C: is active in, IBA | located in, EXP PMID:14750520; IDA PMID:18502847; IEA; ISM
- SOT18: is active in, IBA | located in, EXP PMID:16367753; IEA; ISM
- ACO3: located in, EXP PMID:25061985; IDA PMID:25307043; IEA
- LIF2: located in, IDA PMID:21304947; IEA
- LINC4: located in, IDA PMID:23396599; IEA
- AT5G25560 (CHY-type/CTCHY-type/RING-type Zinc finger protein): located in, IDA PMID:36991149
- AT5G01780: is active in, IBA | located in, IDA PMID:38432357; IEA
- AT2G16750: located in, IDA PMID:22492352; IEA
- GYRB1: located in, IDA PMID:16169894
- TRN1: is active in, IBA | located in, IDA PMID:14756317; IEA; ISM
- bZIP52 (basic leucine-zipper 52): located in, IDA PMID:33430325
- SPY: located in, IDA PMID:12068105; EXP PMID:31899321; IEA
- AT3G59040: located in, IDA PMID:31174473
- GG1: located in, IDA PMID:17158913; IDA PMID:22068106; IEA; ISM
- ARP4: located in, EXP PMID:12609034; IEA; ISM
- PRMT4A: located in, IDA PMID:18660432; IEA
- RHA2A: located in, EXP PMID:21478367; IEA
- AT4G32760: located in, IDA PMID:22639582; IEA
- SGT1B: is active in, IBA | located in, IDA PMID:18065690; IEA
- AGL15: located in, TAS PMID:10318690; IDA PMID:8953767; IEA
- GH3.17: is active in, IBA | located in, HDA PMID:15610358
- RAB28: located in, EXP PMID:25005920; IEA; ISM
- AT4G33660: located in, IDA PMID:29272523; IEA
- SOS3: located in, IDA PMID:19686372; IEA
- PI: located in, IDA PMID:8698240
- AT5G62290: located in, IDA PMID:36423226; IEA
- AGL20: located in, IDA PMID:18466303; IEA
- AHP4: is active in, IBA | located in, IDA PMID:17122069; ISS
- LSM6A: located in, EXP PMID:23221597; IEA
- AT2G38410: located in, IDA PMID:22639582; IEA
- PFN2: located in, TAS PMID:8647830; ISM
- REP: located in, IDA PMID:15854662; IDA PMID:34592024; IEA; ISM
- AT3G57880: located in, EXP PMID:29259105; IDA PMID:29742441; IEA
- CBL1: located in, IDA PMID:19686372
- ckl8: is active in, IBA | located in, IDA PMID:16126836; ISS; IEA; ISM
- AHP3: is active in, IBA | located in, HDA PMID:15610358; IDA PMID:17122069; IDA PMID:18642946
- AT3G07090: located in, IDA PMID:21443605; ISM
- OST1: located in, IDA PMID:19880399; ISM
- AT4G24100: located in, IDA PMID:41812325; ISM
- XTH4: located in, HDA PMID:15610358
- MK: located in, IDA PMID:21655959; IEA
- TAA1 (uncharacterized protein): located in, IDA PMID:18394996; IEA
- NTF2A: located in, HDA PMID:15610358; IDA PMID:16428596; IEA; ISM
- AT4G31805: located in, IDA PMID:21963668; EXP PMID:30429609; IEA
- RCAR3: is active in, IBA | located in, IDA PMID:19889877; EXP PMID:22404835; IDA PMID:35388459; IEA
- AT1G11700: is active in, IBA | located in, IDA PMID:20238146; IEA
- AT5G65040: located in, EXP PMID:24600465; IDA PMID:29945970; IEA
- PRMT11: located in, IDA PMID:17711414; IEA
- HK5 (histidine kinase 5): located in, IDA PMID:18560512; IEA
- BOR1: located in, IDA PMID:16103374
- AT3G51690 (PIF1 helicase): located in, IDA PMID:40106934
- AT4G26650: located in, IDA PMID:37773033
- RAD23A: located in, IDA PMID:20086187; IEA
- BETA-UP: located in, EXP PMID:19413687; IEA; ISM
- MIPS1: is active in, IBA | located in, IDA PMID:20215587; ISM
- MYB47: located in, HDA PMID:15610358
- SCL33 (SC35-like splicing factor 33): is active in, IBA | located in, EXP PMID:15034145; IEA
- ckl10: is active in, IBA | located in, IDA PMID:16126836; ISS; IEA; ISM
- GSTF14: is active in, IBA | located in, NAS PMID:12090627
- AT4G02610: located in, IDA PMID:18844775; IEA
- EMB2757 (Transducin/WD40 repeat-like superfamily protein): located in, IDA PMID:22345493; IDA PMID:22411811; IEA
- AT2G42690: is active in, IBA | located in, IDA PMID:15181214; IEA
- GSTF5: is active in, IBA | located in, NAS PMID:12090627
- FT: located in, IDA PMID:16099979; IEA; ISM
- AT3G01490 (Protein kinase superfamily protein): located in, IDA PMID:31904040
- MAPKKK20: located in, IDA PMID:27913741; IDA PMID:28848569; IDA PMID:30081740; IEA
- MPK3 (mitogen-activated protein kinase 3): is active in, IBA | located in, EXP PMID:15500467; IEA
- CCR1: located in, ISM; IEA
- SERPIN1: located in, IDA PMID:23398119; IEA
- AXS1: located in, NAS PMID:12969423; IDA PMID:32662159; IEA
- AT3G25150 (Nuclear transport factor 2 (NTF2) family protein with RNA binding (RRM-RBD-RNP motifs) domain-containing protein): located in, IDA PMID:38136569; IEA; ISM
- RAN2: is active in, IBA | located in, HDA PMID:15610358
- HCD1: located in, EXP PMID:18657232; IEA; ISM
- ABA2 (NAD(P)-binding Rossmann-fold superfamily protein): located in, EXP PMID:12417697; IEA
- AT3G01270: located in, IDA PMID:37658849
- GCP2: located in, HDA PMID:15469496; IEA
- GSTU19: is active in, IBA | located in, NAS PMID:12090627; ISM
- AT1G10310: is active in, IDA PMID:36879016 | located in, IEA
- AT1G19720 (Pentatricopeptide repeat (PPR-like) superfamily protein): located in, HDA PMID:15610358
- UXS6: is active in, IBA | located in, IDA PMID:27179920; IEA
- RPS4: located in, EXP PMID:22158818; IEA; ISM
- AT5G19680: located in, IDA PMID:32948668
- ECT1: is active in, IBA | located in, EXP PMID:16113215; IEA
- AT4G38495: located in, IDA PMID:31418686; IEA
- DCP2: is active in, IBA | located in, IDA PMID:17485080
- AT3G21710: located in, EXP PMID:24567189; IEA
- AT3G16800: located in, HDA PMID:15610358; ISM
- VLN3: located in, IDA PMID:22209875; ISM
- AT2G32710: located in, IDA PMID:20018602
- AT3G23860: located in, IDA PMID:28635622
- AT5G07710: located in, EXP PMID:25081480; IEA
- AT5G53360: is active in, IBA | located in, EXP PMID:12226665; IEA; ISM
- PRMT3: located in, IDA PMID:39375381; ISM
- ATX1: located in, IDA PMID:16585509; EXP PMID:21245040; ISM; IEA
- AT2G24860: located in, IDA PMID:33751092
- AT5G58450 (Tetratricopeptide repeat (TPR)-like superfamily protein): is active in, IBA | located in, EXP PMID:24244708; IEA
- AT4G33040: is active in, IDA PMID:41645822 | located in, IEA; ISM
- AT2G32150: located in, IDA PMID:34871999
- AT5G45200: located in, IDA PMID:42092167; ISM
- MET18 (ARM repeat superfamily protein): located in, EXP PMID:23104832; IEA
- MBF1B: located in, HDA PMID:15610358
- SUMO2: located in, IDA PMID:12482876; IDA PMID:17644626; IEA; ISM
- MCM5: located in, IDA PMID:19357199; IEA
- AT1G14130: located in, IDA PMID:27651492; ISM
- AT1G71000: is active in, IBA | located in, IDA PMID:21443605; ISM
- AT5G15120: located in, EXP PMID:24599061; IEA
- CYCA1;2: is active in, IBA | located in, IDA PMID:15557098; IEA
- CML38: located in, IDA PMID:34618046; IEA
- UCH2: is active in, IBA | located in, IDA PMID:17559514; EXP PMID:22951400; IEA
- PFD6: is active in, IBA | located in, IDA PMID:19004800; IDA PMID:23583555; IEA
- GSTU24: is active in, IBA | located in, NAS PMID:12090627; ISM
- SDR1: located in, EXP PMID:21169366; IEA; ISM
- NIG: located in, IDA PMID:18489709; ISM
- ADK2: located in, IDA PMID:24498147; IEA; ISM
- SETH6 (Phototropic-responsive NPH3 family protein): located in, IDA PMID:41296727
- AT5G16500: located in, IDA PMID:23684977; IEA
- CBL9: located in, IDA PMID:19686372
- AT1G22810: located in, IDA PMID:21443605; IDA PMID:32725756
- AT3G10330: located in, HDA PMID:15610358
- RanBPM: is active in, IBA | located in, IDA PMID:22676313; IEA
- ATSK12: is active in, IBA | located in, EXP PMID:30429609; IDA PMID:32582842; IEA
- RDUF1: located in, IDA PMID:21443605
- ckl4: is active in, IBA | located in, IDA PMID:16126836; IDA PMID:23897926; IEA
- AT2G33735: is active in, IBA | located in, IDA PMID:24728648; ISM
- KIN11: located in, IDA PMID:19211700; IDA PMID:24498147; IDA PMID:25071807; IEA
- NF-YC9: located in, HDA PMID:15610358
- TRX5: located in, IDA PMID:37797370; IEA; ISM
- AT2G41730: located in, IDA PMID:21443605; IDA PMID:34315597
- PMH1 (putative mitochondrial RNA helicase 1): located in, IDA PMID:27456972
- FTSZ2-1 (Tubulin/FtsZ family protein): is active in, IDA PMID:40513778; IBA | located in, ISM
- AT3G12290: located in, IDA PMID:27291711; IEA
- DRB2: located in, IDA PMID:15821876; IEA; ISM
- GSTU3: is active in, IBA | located in, NAS PMID:12090627; ISM
- EXO70A1: located in, IDA PMID:32699172; IEA
- RBP-DR1: is active in, IBA | located in, IDA PMID:20636102; EXP PMID:23437850; IEA
- MYB109: located in, HDA PMID:15610358
- APG8A (Ubiquitin-like superfamily protein): located in, IDA PMID:16040659
- AT2G11890: located in, IDA PMID:30737513
- AT5G15400: is active in, IBA | located in, IDA PMID:24449689; ISS; IEA; ISM
- APK2B: located in, HDA PMID:15610358
- AT2G45620: located in, EXP PMID:23748567; IEA
- AT3G15920: located in, IDA PMID:27288222
- ATCTH: located in, IDA PMID:19897605
- SNF4: located in, EXP PMID:17028154; IDA PMID:21235649; IDA PMID:30003611; IEA
- AT14A (transmembrane protein, putative (DUF677)): located in, IDA PMID:10196471; TAS PMID:9807828
- AT1G17610 (Disease resistance protein (TIR-NBS class)): located in, EXP PMID:23617639; EXP PMID:23651299; IEA
- HDA15: is active in, IBA | located in, IDA PMID:22363501; IEA
- ATC (centroradiali): is active in, IBA | located in, IDA PMID:22702636; IEA; ISM
- UPL5: is active in, IBA | located in, IDA PMID:20409006; IEA
- AT1G77840: located in, HDA PMID:15610358
- AT4G05460: located in, IDA PMID:23166809
- GID1A: is active in, IBA | located in, IDA PMID:17416730
- RPL10B: located in, IDA PMID:23886624; ISM
- VPS26A: located in, IDA PMID:40286281; IEA
- NMT1: located in, EXP PMID:10734119; IEA; ISM
- AT4G39795: located in, IDA PMID:29945970; IEA
- AT5G22090: located in, IDA PMID:29618630
- RPT2b: located in, EXP PMID:22158466; IEA
- AtPOT1a: located in, EXP PMID:30834599; IEA
- CYCA3;2: is active in, IBA | located in, HDA PMID:15610358
- AT5G47970: located in, HDA PMID:15469496
- AT4G38900: located in, IDA PMID:25093810; IEA
- VIP3 (Transducin/WD40 repeat-like superfamily protein): located in, EXP PMID:22511887; IEA; ISM
- PP2-A5: located in, IDA PMID:30765478
- GSTU11: is active in, IBA | located in, NAS PMID:12090627; ISM
- NUDT7: located in, IDA PMID:22068106; IEA
- TPP2: located in, IDA PMID:15908606; ISM
- RPP13: located in, TAS PMID:10743658
- BBX32: located in, IDA PMID:21700722
- EXO70C2: located in, IDA PMID:28356503; IDA PMID:33519861; IEA
- CXIP4: located in, IDA PMID:14960315
- AT5G57170: located in, IDA PMID:33798552
- JAC1: is active in, IBA | located in, IDA PMID:16113208; IEA
- PRA8: located in, EXP PMID:18845362; IEA
- TON1A: located in, IDA PMID:18757558; IDA PMID:22286137; IEA
- CYC1BAT: is active in, IBA | located in, IDA PMID:20018602
- WRKY30: located in, IDA PMID:21443605
- AT5G50000: located in, IDA PMID:31904040; ISM
- GGPS1 (geranylgeranyl pyrophosphate synthase 1): located in, EXP PMID:27707890; IEA
- AT5G36790: is active in, IBA | located in, HDA PMID:15610358
- CA1: is active in, IDA PMID:35036152 | located in, ISM
- PYM: is active in, IBA | located in, IDA PMID:16953428; IEA
- UBP12: located in, IPI with UBP13 PMID:28536144; IEA
- AT3G14190: located in, EXP PMID:24134393; IEA
- AT4G29770: located in, IDA PMID:24728648; IEA
- NAKR1: located in, IDA PMID:21193571; IEA
- PYL3: is active in, IBA | located in, IDA PMID:35388459; ISS; IEA
- AT1G64840: located in, IDA PMID:23166809
- AT5G10900: located in, IDA PMID:31849124
- MYB93: located in, IDA PMID:24902892; IEA
- BZIP28: located in, IDA PMID:18156219
- LARP6c: located in, IDA PMID:34124761
- Phox2 (Octicosapeptide/Phox/Bem1p (PB1) domain-containing protein / tetratricopeptide repeat (TPR)-containing protein): located in, EXP PMID:22025705; IEA
- XIK: is active in, IBA | located in, EXP PMID:20351265; IEA
- AT1G61930: is active in, IBA | located in, IDA PMID:20238146; IEA
- AT2G35840: located in, HDA PMID:15610358
- ADK: is active in, IBA | located in, HDA PMID:15610358
- PGK1: located in, HDA PMID:15610358
- AtMT4a: located in, IDA PMID:22014117; IEA
- ULI3: located in, IDA PMID:12581316
- PUX1: located in, EXP PMID:15498773; IEA
- ULP1A: located in, IDA PMID:32109396
- PFD5: is active in, IBA | located in, IDA PMID:23583555; IEA; ISM
- GSTF12 (glutathione S-transferase phi 12): is active in, IBA | located in, NAS PMID:12090627; IDA PMID:22201047
- AT2G32200: located in, IDA PMID:29272523
- SOB5 (suppressor of phytochrome b 5): located in, IDA PMID:16709198; IDA PMID:29467189; IEA
- AT5G20700: located in, IDA PMID:29945970; IEA
- AT1G03457: is active in, IBA | located in, IDA PMID:23437850; IEA
- AT2G30766: located in, IDA PMID:30032190
- AGO10: is active in, IBA | located in, IDA PMID:28463111; IEA; ISM
- NET3C: located in, EXP PMID:24909329; IEA
- ACAT2: located in, EXP PMID:17120136; IEA
- OXS2 (CCCH-type zinc finger protein with ARM repeat domain-containing protein): located in, IDA PMID:21829164; IDA PMID:31889067
- VFB2: located in, IDA PMID:17435085; IEA; ISM
- AT1G03760: located in, IDA PMID:40026265
- PAPS3: located in, IDA PMID:19956626
- QKY: located in, EXP PMID:29259105; IEA
- XPB1: located in, HDA PMID:15610358
- POR: is active in, IBA | located in, IDA PMID:11959844; IDA PMID:12225668; IEA; ISM
- AT5G51795: located in, IDA PMID:24713636; IEA
- DFD: is active in, IBA | located in, EXP PMID:11752472; IEA
- AT5G36925: located in, IDA PMID:21443605
- AT4G01810: located in, IDA PMID:29390074
- NPR1 (regulatory protein (NPR1)): is active in, IBA | located in, IDA PMID:10662863; EXP PMID:11148282; EXP PMID:12837250; IDA PMID:26269953; 1 more
- BI1 (BAX inhibitor 1): located in, HDA PMID:15610358
- AT4G00700: located in, EXP PMID:29259105; IEA
- DL1B: is active in, IBA | located in, IDA PMID:18612642; IEA; ISM
- LSP1 (Eukaryotic initiation factor 4E protein): located in, HDA PMID:15610358; IEA; ISM
- AT4G19045: is active in, IDA PMID:33215783; IBA | located in, IDA PMID:31862839
- TSA1: located in, EXP PMID:15964904; EXP PMID:24348487; IEA
- QQT2: located in, EXP PMID:17419841; IEA; ISM
- CPK17 (calcium-dependent protein kinase 17): is active in, IBA | located in, IDA PMID:19686372
- AT5G19890: located in, HDA PMID:15610358
- RNL: is active in, IBA | located in, IDA PMID:20844078; IDA PMID:28631407; IEA
- WRR4: located in, IDA PMID:18624640; IEA
- ECT8 (evolutionarily conserved C-terminal region 8): located in, IDA PMID:38835286; IEA
- AT5G23520: located in, HDA PMID:15610358; ISM
- KIPK: is active in, IBA | located in, IDA PMID:16973627; IEA; ISM
- PFD3 (prefoldin 3): is active in, IBA | located in, IDA PMID:28412546; ISS; IEA
- AT1G06960: located in, EXP PMID:9819359; IEA
- PYR1: is active in, IBA | located in, IDA PMID:35388459; ISS; IEA
- AT1G69250: located in, IDA PMID:38136569; IEA; ISM
- RR16: located in, IDA PMID:12354925; ISM
- AT1G19660 (Wound-responsive family protein): located in, IDA PMID:33805821; IEA

Identifier: GO:0005737
Parent terms: is a cellular anatomical structure; part of intracellular anatomical structure
Child terms with annotated genes: cytoplasmic ubiquitin ligase complex (5); protein phosphatase type 1 complex (6); cytoplasmic exosome (RNase complex) (9); phagophore assembly site (25); mitochondrion (4618); vacuole (1165); endoplasmic reticulum (1412); endoplasmic reticulum-Golgi intermediate compartment (18); Golgi apparatus (1381); cytosol (2912); eukaryotic translation initiation factor 2 complex (9); eukaryotic translation initiation factor 2B complex (9); eukaryotic translation initiation factor 3 complex (22); eukaryotic translation elongation factor 1 complex (4); nascent polypeptide-associated complex (7); cytoplasmic microtubule (77); cell cortex (138); acetolactate synthase complex (1); anthranilate synthase complex (2); carbamoyl-phosphate synthase complex (2); protein farnesyltransferase complex (3); Rab-protein geranylgeranyltransferase complex (5); acetyl-CoA carboxylase complex (4); phenylalanine-tRNA ligase complex (2); cell plate (48); phragmoplast (110); plastid (5666); preprophase band (30); eukaryotic translation initiation factor 4F complex (11); methionyl glutamyl tRNA synthetase complex (1); translation release factor complex (4); membrane coat (69); SNARE complex (57); SCAR complex (8); cytoplasmic vesicle (836); N-terminal protein acetyltransferase complex (9); Atg12-Atg5-Atg16 complex (3); proteasome storage granule (4); methylosome (1); pICln-Sm protein complex (7); SMN-Sm protein complex (12); urease complex (1); cytoplasmic ribonucleoprotein granule (223); microbody (371); endosperm protein body (4); RAVE complex (1); tricarboxylic acid cycle heteromeric enzyme complex (11); perinuclear region of cytoplasm (33); signal recognition particle (12); Ski complex (2); germ plasm (3); phagophore (6); cytosolic translation preinitiation complex (23); phosphopantothenoylcysteine decarboxylase complex (2); iron-sulfur cluster assembly complex (9); Atg1/ULK1 kinase complex (4)
